# ISWI-type complex

Organism: Saccharomyces cerevisiae S288C
Source: Gene Ontology annotations
Aspect: cellular component
Evidence codes: IEA electronic annotation

Any nuclear protein complex that contains an ATPase subunit of the imitation switch (ISWI) family. ISWI ATPases are involved in assembling chromatin and in sliding and spacing nucleosomes to regulate transcription of nuclear RNA polymerases I, II, and III and also DNA replication, recombination and repair.

Genes annotated directly (1):
- ISW2 (DNA translocase): part of, IEA

Further genes annotated to more specific terms (8):
- DLS1 (Dls1p)
- DPB3 (DNA polymerase epsilon noncatalytic subunit)
- DPB4 (DNA polymerase epsilon noncatalytic subunit)
- IOC2 (Ioc2p)
- IOC3 (Ioc3p)
- IOC4 (Ioc4p)
- ISW1 (chromatin-remodeling ATPase ISW1)
- ITC1 (Itc1p)

Identifier: GO:0031010
Parent terms: is a SWI/SNF superfamily-type complex
Child terms with annotated genes: CHRAC (5); Isw1 complex (4)
